microRNA set: RP11-7M10.2
Species: Homo sapiens
Database: miEAA, NPInter mature

microRNAs (1):
hsa-miR-346
